fatty acid metabolism
Homo sapiens, Harmonizome dataset KEGG Pathways

The chemical reactions and pathways involving fatty acids, aliphatic monocarboxylic acids liberated from naturally occurring fats and oils by hydrolysis. (Gene Ontology, GO_0006631)

Link: http://www.genome.jp/kegg/pathway/hsa/hsa01212.html
Set type: pathway
Association: protein-pathway associations from curated pathways
Measurement: association by literature curation

Genes (45):
ACAA1, ACAA2, ACADL, ACADM, ACADS, ACADSB, ACADVL, ACAT1, ACAT2, ACOX1, ACOX3, ACSL1, ACSL3, ACSL4, ACSL5, ACSL6, ADH1A, ADH1B, ADH1C, ADH4, ADH5, ADH6, ADH7, ADHFE1, ALDH1A3,
ALDH1B1, ALDH2, ALDH3A1, ALDH3A2, ALDH7A1, ALDH9A1, CPT1A, CPT1B, CPT1C, CPT2, CYP4A11, CYP4A22, ECHS1, EHHADH, GCDH, HADH, HADHA, HADHB, HSD17B10, HSD17B4
